# protein destabilization

Organism: Homo sapiens
Source: Harmonizome dataset GO Biological Process Annotations 2023
Set type: biological process
Association: gene-biological process associations from curated gene annotations
Measurement: association by literature curation

Any process that decreases the stability of a protein, making it more vulnerable to degradative processes or aggregation. (Gene Ontology, GO_0031648)

Genes (37):
- BTRC (beta-transducin repeat containing E3 ubiquitin protein ligase)
- CAPN3 (calpain 3)
- CCDC88C (coiled-coil and HOOK domain protein 88C)
- CDC73 (cell division cycle 73)
- CREBBP (CREB binding lysine acetyltransferase)
- CTSH (cathepsin H)
- CUL3 (cullin 3)
- DAZAP2 (DAZ associated protein 2)
- DERL1 (derlin 1)
- EP300 (EP300 lysine acetyltransferase)
- FBXL3 (F-box and leucine rich repeat protein 3)
- FBXW11 (F-box and WD repeat domain containing 11)
- GGA3 (golgi associated, gamma adaptin ear containing, ARF binding protein 3)
- GSN (gelsolin)
- HTT (huntingtin)
- IRGM (immunity related GTPase M)
- ISOC2 (isochorismatase domain containing 2)
- KDM8 (lysine demethylase 8 (putative))
- MDM2 (MDM2 proto-oncogene)
- MUL1 (mitochondrial E3 ubiquitin protein ligase 1)
- NR1D1 (nuclear receptor subfamily 1 group D member 1)
- PEX2 (peroxisomal biogenesis factor 2)
- PLK1 (polo like kinase 1)
- PRKN (parkin RBR E3 ubiquitin protein ligase)
- PRNP (prion protein (Kanno blood group))
- PYHIN1 (pyrin and HIN domain family member 1)
- RAD23A (RAD23 nucleotide excision repair protein A)
- RNF139 (ring finger protein 139)
- SERF1A (small EDRK-rich factor 1A)
- SERF2 (small EDRK-rich factor 2)
- SIRT1 (sirtuin 1)
- SIRT6 (sirtuin 6)
- SNCA (synuclein alpha)
- SOX17 (SRY-box transcription factor 17)
- SUMO1 (small ubiquitin like modifier 1)
- TRIM21 (tripartite motif containing 21)
- UTP25 (UTP25 small subunit processome component)

Link: http://amigo.geneontology.org/amigo/term/GO_0031648
